Organism: Bos taurus
Source: Gene Ontology annotations
Aspect: biological process
Evidence codes: IBA biological aspect of ancestor; IEA electronic annotation

Genes annotated directly (3):
- COMT (catechol-O-methyltransferase): involved in, IBA
- SLC1A1 (solute carrier family 1 member 1): involved in, IEA
- TOMT (transmembrane O-methyltransferase): involved in, IBA

Further genes annotated to more specific terms (4):
- DDC (dopa decarboxylase)
- TH (tyrosine hydroxylase)
- SULT1A1 (sulfotransferase family, cytosolic, 1A, phenol-preferring, member 1)
- DBH

GO term: dopamine metabolic process
The chemical reactions and pathways involving dopamine, a catecholamine neurotransmitter and a metabolic precursor of noradrenaline and adrenaline.
Identifier: GO:0042417
Synonyms: dopamine metabolism
Parent terms: is a catecholamine metabolic process
Child terms with annotated genes: dopamine biosynthetic process (2); dopamine catabolic process (2)
